Organism: Homo sapiens
Source: Human Phenotype Ontology gene annotations

Genes with this phenotype in their diseases (74):
- TOP3A (DNA topoisomerase III alpha): Autosomal recessive progressive external ophthalmoplegia (ORPHA:254886, frequent)
- PABPN1 (poly(A) binding protein nuclear 1): Oculopharyngeal muscular dystrophy (ORPHA:270, very frequent)
- GFPT1 (glutamine--fructose-6-phosphate transaminase 1): congenital myasthenic syndrome 12 (OMIM:610542, 2/2); Congenital myasthenic syndrome with glycosylation defect (ORPHA:353327, occasional)
- NUBPL (NUBP iron-sulfur cluster assembly factor, mitochondrial): mitochondrial complex I deficiency, nuclear type 21 (OMIM:618242, 1/1)
- SLC25A4 (solute carrier family 25 member 4): Autosomal dominant progressive external ophthalmoplegia (ORPHA:254892, frequent); progressive external ophthalmoplegia with mitochondrial DNA deletions, autosomal dominant 2 (OMIM:609283); mitochondrial DNA depletion syndrome 12B (cardiomyopathic type), autosomal recessive (OMIM:615418, 1/1)
- MT-TL2 (mitochondrially encoded tRNA leucine 2 (CUN)): Mitochondrial DNA-related progressive external ophthalmoplegia (ORPHA:663, frequent); MELAS syndrome (OMIM:540000)
- SDHA (succinate dehydrogenase complex flavoprotein subunit A): mitochondrial complex II deficiency, nuclear type 1 (OMIM:252011)
- SLC25A26 (solute carrier family 25 member 26): combined oxidative phosphorylation deficiency 28 (OMIM:616794)
- CARS2 (cysteinyl-tRNA synthetase 2, mitochondrial): Combined oxidative phosphorylation defect type 27 (ORPHA:477774, frequent)
- MT-TF (mitochondrially encoded tRNA phenylalanine): MERRF (ORPHA:551, very frequent); MELAS (ORPHA:550, very frequent); MELAS syndrome (OMIM:540000); 1 more
- MT-CO3 (mitochondrially encoded cytochrome c oxidase III): MELAS (ORPHA:550, very frequent); MELAS syndrome (OMIM:540000)
- POLG (DNA polymerase gamma, catalytic subunit): Autosomal dominant progressive external ophthalmoplegia (ORPHA:254892, frequent); mitochondrial DNA depletion syndrome 1 (OMIM:603041); progressive external ophthalmoplegia with mitochondrial DNA deletions, autosomal recessive 1 (OMIM:258450, 2/2); 6 more
- MT-TS1 (mitochondrially encoded tRNA serine 1 (UCN)): MERRF (ORPHA:551, very frequent); MELAS (ORPHA:550, very frequent); Mitochondrial DNA-related progressive external ophthalmoplegia (ORPHA:663, frequent); 2 more
- GMPPB (GDP-mannose pyrophosphorylase B): Congenital myasthenic syndrome with glycosylation defect (ORPHA:353327, occasional)
- MT-TH (mitochondrially encoded tRNA histidine): MERRF (ORPHA:551, very frequent); MELAS (ORPHA:550, very frequent); MELAS syndrome (OMIM:540000); 1 more
- TEFM (transcription elongation factor, mitochondrial): combined oxidative phosphorylation deficiency 58 (OMIM:620451, 2/3)
- MT-TQ (mitochondrially encoded tRNA glutamine): MERRF (ORPHA:551, very frequent); MELAS (ORPHA:550, very frequent); MELAS syndrome (OMIM:540000)
- MT-TS2 (mitochondrially encoded tRNA serine 2 (AGU/C)): MERRF (ORPHA:551, very frequent); MELAS (ORPHA:550, very frequent); MELAS syndrome (OMIM:540000); 1 more
- RRM2B (ribonucleotide reductase regulatory TP53 inducible subunit M2B): Autosomal dominant progressive external ophthalmoplegia (ORPHA:254892, frequent); Mitochondrial neurogastrointestinal encephalomyopathy (ORPHA:298, frequent); Kearns-Sayre syndrome (ORPHA:480, frequent)
- TWNK (twinkle mtDNA helicase): Autosomal dominant progressive external ophthalmoplegia (ORPHA:254892, frequent); Sensory ataxic neuropathy-dysarthria-ophthalmoparesis syndrome (ORPHA:70595, frequent); progressive external ophthalmoplegia with mitochondrial DNA deletions, autosomal dominant 3 (OMIM:609286); 1 more
- MT-CYB (mitochondrially encoded cytochrome b): MELAS syndrome (OMIM:540000)
- AIFM1 (apoptosis inducing factor mitochondria associated 1): severe X-linked mitochondrial encephalomyopathy (OMIM:300816, 1/1)
- LIG3 (DNA ligase 3): Mitochondrial neurogastrointestinal encephalomyopathy (ORPHA:298, frequent)
- TRMT10C (tRNA methyltransferase 10C, mitochondrial RNase P subunit): combined oxidative phosphorylation defect type 30 (OMIM:616974, 1/1)
- MT-ATP8 (mitochondrially encoded ATP synthase 8): Kearns-Sayre syndrome (ORPHA:480, frequent)
- MT-ND1 (mitochondrially encoded NADH dehydrogenase 1): MELAS (ORPHA:550, very frequent); Mitochondrial DNA-associated Leigh syndrome (ORPHA:255210, very rare); MELAS syndrome (OMIM:540000)
- MT-TV (mitochondrially encoded tRNA valine): Mitochondrial DNA-associated Leigh syndrome (ORPHA:255210, very rare); MELAS syndrome (OMIM:540000)
- MT-TL1 (mitochondrially encoded tRNA leucine 1 (UUA/G)): MERRF (ORPHA:551, very frequent); MELAS (ORPHA:550, very frequent); Mitochondrial DNA-related progressive external ophthalmoplegia (ORPHA:663, frequent); 4 more
- SLC25A42 (solute carrier family 25 member 42): metabolic crises, recurrent, with variable encephalomyopathic features and neurologic regression (OMIM:618416, 1/1)
- MT-CO2 (mitochondrially encoded cytochrome c oxidase II): MELAS (ORPHA:550, very frequent); MELAS syndrome (OMIM:540000)
- MGME1 (mitochondrial genome maintenance exonuclease 1): Progressive external ophthalmoplegia-myopathy-emaciation syndrome (ORPHA:352447, frequent); mitochondrial DNA depletion syndrome 11 (OMIM:615084, 6/6)
- ALG14 (ALG14 UDP-N-acetylglucosaminyltransferase subunit): Congenital myasthenic syndrome with glycosylation defect (ORPHA:353327, occasional)
- MT-ND3 (mitochondrially encoded NADH dehydrogenase 3): Mitochondrial DNA-associated Leigh syndrome (ORPHA:255210, very rare)
- GUK1 (guanylate kinase 1): mitochondrial DNA depletion syndrome-21 (OMIM:621071, 4/4)
- MT-TI (mitochondrially encoded tRNA isoleucine): MERRF syndrome (OMIM:545000)
- MT-TE (mitochondrially encoded tRNA glutamic acid): Mitochondrial myopathy with reversible cytochrome C oxidase deficiency (ORPHA:254864, very frequent)
- RRM1 (ribonucleotide reductase catalytic subunit M1): Autosomal recessive progressive external ophthalmoplegia (ORPHA:254886, frequent); progressive external ophthalmoplegia with mitochondrial dna deletions, autosomal recessive 6 (OMIM:620647, 3/4)
- TRMU (tRNA mitochondrial 2-thiouridylase): Mitochondrial myopathy with reversible cytochrome C oxidase deficiency (ORPHA:254864, very frequent)
- DPAGT1 (dolichyl-phosphate N-acetylglucosaminephosphotransferase 1): Congenital myasthenic syndrome with glycosylation defect (ORPHA:353327, occasional)
- MIEF2 (mitochondrial elongation factor 2): combined oxidative phosphorylation deficiency 49 (OMIM:619024, 1/1)
- EARS2 (glutamyl-tRNA synthetase 2, mitochondrial): leukoencephalopathy-thalamus and brainstem anomalies-high lactate syndrome (OMIM:614924)
- SNUPN (snurportin 1): muscular dystrophy, limb-girdle, autosomal recessive 29 (OMIM:620793, 1/2)
- POLG2 (DNA polymerase gamma 2, accessory subunit): Autosomal dominant progressive external ophthalmoplegia (ORPHA:254892, frequent)
- SUCLG1 (succinate-CoA ligase GDP/ADP-forming subunit alpha): Fatal infantile lactic acidosis with methylmalonic aciduria (ORPHA:17, occasional)
- TK2 (thymidine kinase 2): Autosomal recessive progressive external ophthalmoplegia (ORPHA:254886, frequent); autosomal recessive progressive external ophthalmoplegia with mitochondrial DNA deletions 3 (OMIM:617069, 2/2); mitochondrial DNA depletion syndrome, myopathic form (OMIM:609560)
- MT-ND2 (mitochondrially encoded NADH dehydrogenase 2): Mitochondrial DNA-associated Leigh syndrome (ORPHA:255210, very rare)
- MT-TW (mitochondrially encoded tRNA tryptophan): MELAS (ORPHA:550, very frequent); Mitochondrial DNA-associated Leigh syndrome (ORPHA:255210, very rare); MELAS syndrome (OMIM:540000)
- MT-TC (mitochondrially encoded tRNA cysteine): MELAS syndrome (OMIM:540000)
- TYMP (thymidine phosphorylase): mitochondrial DNA depletion syndrome 1 (OMIM:603041); Mitochondrial neurogastrointestinal encephalomyopathy (ORPHA:298, frequent)
- SLC25A32 (solute carrier family 25 member 32): exercise intolerance, riboflavin-responsive (OMIM:616839)
- GYS1 (glycogen synthase 1): Glycogen storage disease due to muscle and heart glycogen synthase deficiency (ORPHA:137625, frequent)
- COQ2 (coenzyme Q2, polyprenyltransferase): coenzyme Q10 deficiency, primary, 1 (OMIM:607426)
- MT-ND6 (mitochondrially encoded NADH dehydrogenase 6): MELAS (ORPHA:550, very frequent); Mitochondrial DNA-associated Leigh syndrome (ORPHA:255210, very rare); MELAS syndrome (OMIM:540000)
- NDUFS4 (NADH:ubiquinone oxidoreductase subunit S4): mitochondrial complex I deficiency, nuclear type 1 (OMIM:252010, 1/3)
- MT-TP (mitochondrially encoded tRNA proline): MERRF (ORPHA:551, very frequent); MERRF syndrome (OMIM:545000)
- MT-TK (mitochondrially encoded tRNA lysine): MERRF (ORPHA:551, very frequent); Mitochondrial DNA-associated Leigh syndrome (ORPHA:255210, very rare); MELAS syndrome (OMIM:540000); 2 more
- MT-TN (mitochondrially encoded tRNA asparagine): Mitochondrial DNA-related progressive external ophthalmoplegia (ORPHA:663, frequent)
- MT-ND4 (mitochondrially encoded NADH dehydrogenase 4): MELAS (ORPHA:550, very frequent); Mitochondrial DNA-associated Leigh syndrome (ORPHA:255210, very rare)
- MT-ATP6 (mitochondrially encoded ATP synthase 6): Mitochondrial DNA-associated Leigh syndrome (ORPHA:255210, very rare)
- MT-ND5 (mitochondrially encoded NADH dehydrogenase 5): MERRF (ORPHA:551, very frequent); MELAS (ORPHA:550, very frequent); Mitochondrial DNA-associated Leigh syndrome (ORPHA:255210, very rare); 1 more
- ALG2 (ALG2 alpha-1,3/1,6-mannosyltransferase): Congenital myasthenic syndrome with glycosylation defect (ORPHA:353327, occasional); congenital myasthenic syndrome 14 (OMIM:616228, occasional)
- APTX (aprataxin): coenzyme Q10 deficiency, primary, 1 (OMIM:607426)
- NEFH (neurofilament heavy chain): Charcot-Marie-Tooth disease axonal type 2CC (OMIM:616924)
- MT-CO1 (mitochondrially encoded cytochrome c oxidase I): MELAS (ORPHA:550, very frequent); MELAS syndrome (OMIM:540000)
- DGUOK (deoxyguanosine kinase): autosomal recessive progressive external ophthalmoplegia with mitochondrial DNA deletions 4 (OMIM:617070, 5/6)
- BCS1L (BCS1 ubiquinol-cytochrome c reductase complex chaperone): mitochondrial complex III deficiency nuclear type 1 (OMIM:124000)
- MYH7 (myosin heavy chain 7): MYH7-related skeletal myopathy (OMIM:160500)
- RNASEH1 (ribonuclease H1): progressive external ophthalmoplegia with mitochondrial DNA deletions, autosomal recessive 2 (OMIM:616479, 3/4)
- NARS2 (asparaginyl-tRNA synthetase 2, mitochondrial): combined oxidative phosphorylation defect type 24 (OMIM:616239, 2/2)
- YARS2 (tyrosyl-tRNA synthetase 2): myopathy, lactic acidosis, and sideroblastic anemia 2 (OMIM:613561, 1/1)
- PUS1 (pseudouridine synthase 1): myopathy, lactic acidosis, and sideroblastic anemia 1 (OMIM:600462, 1/1)
- SPG7 (SPG7 matrix AAA peptidase subunit, paraplegin): Spastic paraplegia type 7 (ORPHA:99013, frequent)
- MT-RNR1 (mitochondrially encoded 12S RNA): MERRF (ORPHA:551, very frequent)
- CHCHD10 (coiled-coil-helix-coiled-coil-helix domain containing 10): autosomal dominant mitochondrial myopathy with exercise intolerance (OMIM:616209); Autosomal dominant mitochondrial myopathy with exercise intolerance (ORPHA:457050, frequent); Lower motor neuron syndrome with late-adult onset (ORPHA:276435, occasional)

Genes in whose patients this phenotype was looked for and not seen (6):
- AFG3L2 (AFG3 like matrix AAA peptidase subunit 2): spinocerebellar ataxia type 28 (OMIM:610246, 0/4)
- MEGF10 (multiple EGF like domains 10): congenital myopathy 10B (OMIM:620249, 0/3)
- MPV17 (mitochondrial inner membrane protein MPV17): mitochondrial DNA depletion syndrome 6 (hepatocerebral type) (OMIM:256810, 0/4)
- PABPN1 : oculopharyngeal muscular dystrophy 1 (OMIM:164300, 0/1)
- SCN4A (sodium voltage-gated channel alpha subunit 4): congenital myopathy 22A, classic (OMIM:620351, 0/1)
- UQCRQ (ubiquinol-cytochrome c reductase complex III subunit VII): mitochondrial complex III deficiency nuclear type 4 (OMIM:615159, 0/3)

Phenotype: Ragged-red muscle fibers
An abnormal appearance of muscle fibers observed on muscle biopsy. Ragged red fibers can be visualized with Gomori trichrome staining as irregular and intensely red subsarcolemmal zones, whereas the normal myofibrils are green. The margins of affect fibers appear red and ragged. The ragged-red is due to the accumulation of abnormal mitochondria below the plasma membrane of the muscle fiber, leading to the appearance of a red rim and speckled sarcoplasm.
Identifier: HP:0003200
Synonyms: Mitochondrial proliferation in muscle tissue; Ragged red muscle fibers; Ragged red muscle fibres; Ragged-red fibers; Ragged-red fibres; Ragged-red muscle fibres
Parent terms: is a Abnormal muscle fiber morphology
